Phaseolus coccineus: curated Gene Ontology annotations
Source: UniProt-GOA
Evidence codes: IDA direct assay

defense response to fungus (biological process, GO:0050832)
- P84785 (Defensin-like protein): involved in, IDA PMID:15572193

negative regulation of cell population proliferation (biological process, GO:0008285)
- P84785: involved in, IDA PMID:15572193
